GO term: structural constituent of bone
Species: Gallus gallus
Database: Gene Ontology annotations
Description: The action of a molecule that contributes to the structural integrity of bone.
Identifier: GO:0008147
Parent terms: is a structural molecule activity
Aspect: molecular function
Evidence codes: IBA biological aspect of ancestor; ISS sequence or structural similarity

Genes annotated directly (1):
- BGLAP (bone gamma-carboxyglutamate protein): enables, IBA; ISS
